GO term: maturation of SSU-rRNA from tricistronic rRNA transcript (SSU-rRNA, 5.8S rRNA, LSU-rRNA)
Species: Arabidopsis thaliana
Database: Gene Ontology annotations
Description: Any process involved in the maturation of a precursor Small SubUnit (SSU) ribosomal RNA (rRNA) molecule into a mature SSU-rRNA molecule from the pre-rRNA molecule originally produced as a tricistronic rRNA transcript that contains the Small Subunit (SSU) rRNA, 5.8S rRNA, and the Large Subunit (LSU) in that order from 5' to 3' along the primary transcript.
Identifier: GO:0000462
Parent terms: is a maturation of SSU-rRNA
Child terms with annotated genes: endonucleolytic cleavage in ITS1 to separate SSU-rRNA from 5.8S rRNA and LSU-rRNA from tricistronic rRNA transcript (SSU-rRNA, 5.8S rRNA, LSU-rRNA) (11); endonucleolytic cleavage to generate mature 3'-end of SSU-rRNA from (SSU-rRNA, 5.8S rRNA, LSU-rRNA) (2); endonucleolytic cleavage to generate mature 5'-end of SSU-rRNA from (SSU-rRNA, 5.8S rRNA, LSU-rRNA) (5); endonucleolytic cleavage in 5'-ETS of tricistronic rRNA transcript (SSU-rRNA, 5.8S rRNA, LSU-rRNA) (6)
Aspect: biological process
Evidence codes: IBA biological aspect of ancestor; IEA electronic annotation

Genes annotated directly (2):
- AT2G01640 (ribosome biogenesis protein): involved in, IEA
- AT4G28200 (U3 small nucleolar RNA-associated-like protein): involved in, IEA; IBA

Genes annotated directly: involved in, IBA (17):
FAS4, AT5G61330, AT5G18380, RPS13A, AT2G46230, AT3G10530, AT3G06530, PWP2, EMB2777, EDA7, NOF1, AT3G28230, AT1G06720, AT3G60770, AT3G04230, AT1G26530, AT2G09990

Further genes annotated to more specific terms (14):
AT5G14050, POP1, TOZ, AT3G11964, AT4G30990, AT3G24080, AT5G27700, AT2G37990, EMB2271, AT3G53890, YAO, AT5G22100, EMB2762, PUM23
